# Skin tag

Organism: Homo sapiens
Source: DisGeNET, all sources
Class: Neoplastic Process

Score 0.1 to 0.3 (17):
AKT1, FGF3, FGFR2, PIK3CA, PTCH1, PTEN, TSC1, TSC2, PTCH2, MED12, PUF60, SUFU, RIPK4, ANTXR1, ANTXR2, FLCN, NSMCE2

UMLS: C0037293
